Organism: Homo sapiens
Source: DIANA-TarBase v9

Targets supported by HITS-CLIP (69):
GGT1 CRTC3 ABL2 PDS5A HECW2 TEAD1 HSD17B10 LRRC8D DOP1B NDFIP1 SNRPD3 PDCD6IP SEPTIN11 VCAN ZNF322 EPHB2 TRIM28 TRAM1 MED13 APLP2 DHCR24 CCT4 PLRG1 ACTR2 NXPE3
ABCB10 NUP35 NCOA3 RIMBP2 ARRDC3 PTPRU MBNL3 NCAPG NARS1 USP9X SNAPC3 CDK5RAP2 R3HDM1 SLC15A4 ZBED6 BAG3 VCP TTC9 DOLPP1 SYNJ2 TRAPPC11 ARIH1 FAU HIVEP1 PPP2R3A
DEDD CNOT1 CREBRF NKAIN2 ZCCHC14 PGRMC1 AKAP13 SSR2 QSER1 KANSL1 DCX CLTC MTA3 WEE1 TES MSL1 YTHDF1 TAF11 MAP1B

microRNA: hsa-miR-518a-3p
